Organism: Homo sapiens
Source: ChEA3 tissue library, other lower GI
Content: genes co-expressed with the factor in samples of this tissue

Co-expressed genes (300):
DYNC1I2, LTBR, UPF2, LARP1B, CDK11A, ZRSR2, UQCRHL, PNPT1, NHERF2, RP11-124D2.7, ATP5ME, EIF5B, SH2D3A, PLAAT3, AC025335.1, SLC35E3, SELENOS, CICP27, MMACHC, FAM177A1, SYAP1, NMT1, CD28, PAX2, TMCO1,
HEBP2, PFDN1, MT1E, E2F3P2, AC073065.3, MPHOSPH8, MT2A, SYF2, SPRYD4, TRIM73, SLAMF6, RALBP1, PRRG3, ANKRD11, CCL16, MRNIP, FAM133B, CEP104, PPP1R13L, RP11-192H23.4, METTL21A, GIGYF2, MEMO1, MTRNR2L4, ZDHHC24,
RP11-566K19.12, RBM34, RAB13, CMB9-22P13.1, ZNF556, DNAAF1, ORC6, SMARCA4, C5AR2, NARF, CCR4, DDX27, CDHR4, CWC25, CFDP1, P2RX5-TAX1BP3, KLK11, HOXB7, LYPLA2, TSPAN15, NSRP1, CSTB, GEMIN6, MT1M, CIMIP2A,
CCDC174, METTL2B, CDK11B, AC019109.1, RDH13, SVIP, NUDT14, ORMDL2, BTBD7P1, RAD9A, SNRNP35, DOCK8-AS1, ZMYND8, HNRNPM, BBOF1, BTNL9, GPAA1P2, CFAP97D1, CRIP2, KCNJ14, SNX22, DUSP23, CASZ1, IRX3, SNRNP27,
CHST12, ZNF688, WDR13, MRPL41, BRD4, RASEF, SLPI, AP2A2, SLC35E1, PALM3, NRDE2, CTC-543D15.1, GADD45GIP1, TSPAN1, METAP2, EIF4E2, LRRD1, POLR1C, CCDC137, WIPF2, ABCF1, GARRE1, CD200, EDN1, TMA7,
ERICH1, FRMPD1, CYP3A43, RSRC2, PUS1, CHMP2A, ORAI2, IFT54, DYNC2I1, GBP1P1, RPF1, CABP4, EIF2S2, NUPR1, CAPS, MDS2, ID1, CMTM7, DYNLRB1, NKAP, NDUFV3, AC069542.1, PRR34, MIF, ISG20,
COX17, TRAPPC5, SYTL1, RBM22P2, PMS2P1, AP1M2, MT1G, RP11-809N15.3, ARHGEF35, GOSR1, CDK2AP2, TRNAU1AP, LDLRAD2, MAPK9, ELOCP33, DEPDC4, C11orf52, AHI1, SYNE4, MT1F, UCP2, DHFR2, MTG2, GPS2, CRIP1,
HOXB5, UQCRQ, NEIL1, HEMK1, RP11-1223D19.1, PRXL2C, MIEN1, OPA3, PET100, RHEX, SURF6, ABHD11, MITD1, NDUFA3, POLR2J3, ARHGAP8, RP11-346I3.2, MT1X, AC110926.4, PFDN6, ICA1, RP11-345J4.5, ICOSLG, H2AJ, CWF19L2,
TBCA, OST4, NFKBIB, NFIC, U47924.6, PDAP1, ACTMAP, CIRSR, POLR1G, ATAD3C, MAP7, METTL26, CCNB3P1, SMIM22, WHAMM, SERF2, UBXN11, LIMS4, ANKRD55, KRT7, RNASET2, TRUB2, FAM131A, TRAPPC2, KCNG4,
IGHMBP2, JPT1, ZNF774, KNOP1, LRRFIP1, EDF1, DDX46, SERINC2, RAB4B, MRPS17, TUBGCP2, BRD3, HEPACAM, GGCX, PHACTR4, NEK5, MICU1, ZNF396, TMEM134, HMGB1P5, MOBP, TSLIG3C, INO80B, NANS, MTCO2P22,
RP11-570L14.1, VPS53, YTHDC1, MT-ND3, DOC2A, BICDL2, MRPS33, CPTP, CCL5, PRPF6, NPIPB3, HES2, CHKB-CPT1B, RP11-680E19.1, GTF2F1, GDPGP1, GPATCH1, TRMT10B, ATP1A4, C15orf40, VAMP8, COQ6, UQCR10, TSLIG1, YIPF4,
DPY30, RP5-1187M17.10, TMEM40, MESD, UPB1, S100A11, APOL1, SH2D4A, CITED4, ZDHHC12, GNAS, CCL14, ENKD1, TUBB4B, EMC3, LRTOMT, C2CD4B, DUSP28, DRAXIN, CA5A, ANKRD20A1, ZNF321P, BNIPL, EMX2, ADM5

Transcription factor: FOXH1 (forkhead box H1)
